# 14-3-3 protein

Organism: Homo sapiens
Source: Harmonizome dataset InterPro Predicted Protein Domain Annotations
Set type: protein domain
Association: protein-protein domain associations by sequence similarity to domain signatures
Measurement: association by computational motif search

Genes (7):
- SFN (stratifin)
- YWHAZ (tyrosine 3-monooxygenase/tryptophan 5-monooxygenase activation protein zeta)
- YWHAE (tyrosine 3-monooxygenase/tryptophan 5-monooxygenase activation protein epsilon)
- YWHAB (tyrosine 3-monooxygenase/tryptophan 5-monooxygenase activation protein beta)
- YWHAQ (tyrosine 3-monooxygenase/tryptophan 5-monooxygenase activation protein theta)
- YWHAH (tyrosine 3-monooxygenase/tryptophan 5-monooxygenase activation protein eta)
- YWHAG (tyrosine 3-monooxygenase/tryptophan 5-monooxygenase activation protein gamma)

Link: https://www.ebi.ac.uk/interpro/entry/IPR000308
